Organism: Bos taurus
Source: Gene Ontology annotations
Aspect: cellular component
Evidence codes: IEA electronic annotation

Genes annotated directly (2):
- SPACA9 (sperm acrosome associated 9): is active in, IEA
- TSSK6 (testis specific serine kinase 6): is active in, IEA

Further genes annotated to more specific terms (42):
CFAP107, CFAP126, CFAP141, CFAP144, CFAP161, CFAP20, CFAP210, CFAP276, CFAP45, CFAP52, CFAP53, CFAP68, CFAP77, CFAP90, CFAP95, CIMIP2A, CIMIP2C, EFCAB6, EFHB, EFHC1, EFHC2, ENKUR, MNS1, NME7, PACRG,
PIERCE1, PIERCE2, RIBC1, RIBC2, SAXO4, SPAG8, SPMIP10, SPMIP11, SPMIP8, SPMIP9, TEKT1, TEKT2, TEKT3, TEKT4, TEKT5, TEKTIP1, TEKTL1

GO term: axonemal microtubule doublet inner sheath
A structural network of microtubule inner proteins (MIPs) located inside the lumens of the A and B tubules of the axonemal microtuble doublet that helps stabilize the doublet microtubule.
Identifier: GO:0160110
Parent terms: is a cellular anatomical structure; part of axonemal doublet microtubule
Child terms with annotated genes: axonemal A tubule inner sheath (29); axonemal B tubule inner sheath (13)
